proline-tRNA ligase activity
Candidozyma auris, Gene Ontology annotations

Catalysis of the reaction: ATP + L-proline + tRNA(Pro) = AMP + diphosphate + L-prolyl-tRNA(Pro).

Identifier: GO:0004827
Synonyms: prolyl-tRNA synthetase activity
Parent terms: is a aminoacyl-tRNA ligase activity
Aspect: molecular function
Evidence codes: IEA electronic annotation

Genes annotated directly (3):
- B9J08_003501: enables, IEA
- CJI97_003575: enables, IEA
- CJI97_002306: enables, IEA
